# PMC5662568-41598 2017 13905 MOESM13 ESM.xls-result table-PAML-analyses Results Table Free Ratio One Ratio Numbers Ω dN dS Ratios

Organism: Homo sapiens
Source: Enrichr library Rummagene signatures
Set type: gene sets mined from supplementary tables of open-access papers
Resource: https://rummagene.com/

Labelled down (97):
- A2M (alpha-2-macroglobulin)
- ADCY5 (adenylate cyclase 5)
- AEBP2 (AE binding protein 2)
- AGTR1 (angiotensin II receptor type 1)
- ARHGAP1 (Rho GTPase activating protein 1)
- ATM (ATM serine/threonine kinase)
- ATR (ATR checkpoint kinase)
- BLM (BLM RecQ like helicase)
- BMAL1 (basic helix-loop-helix ARNT like 1)
- BNIP3L (BCL2 interacting protein 3 like)
- BRCA1 (BRCA1 DNA repair associated)
- BUB1B (BUB1 mitotic checkpoint serine/threonine kinase B)
- BUB3 (BUB3 mitotic checkpoint protein)
- CCDC66 (coiled-coil domain containing 66)
- CDK7 (cyclin dependent kinase 7)
- CEBPB (CCAAT enhancer binding protein beta)
- CHRNB4 (cholinergic receptor nicotinic beta 4 subunit)
- DGAT1 (diacylglycerol O-acyltransferase 1)
- DSCAM (DS cell adhesion molecule)
- EEF1E1 (eukaryotic translation elongation factor 1 epsilon 1)
- EFEMP1 (EGF-like fibulin extracellular matrix protein 1)
- EGFR (epidermal growth factor receptor)
- EIF5A2 (eukaryotic translation initiation factor 5A2)
- EN1 (engrailed homeobox 1)
- EPS8 (EGFR pathway substrate 8, signaling adaptor)
- ERBB4 (erb-b2 receptor tyrosine kinase 4)
- ERCC2 (ERCC excision repair 2, TFIIH core complex helicase subunit)
- FGF1 (fibroblast growth factor 1)
- FGF10 (fibroblast growth factor 10)
- FGF20 (fibroblast growth factor 20)
- FGF21 (fibroblast growth factor 21)
- FGF9 (fibroblast growth factor 9)
- FOXC1 (forkhead box C1)
- GATA3 (GATA binding protein 3)
- GHR (growth hormone receptor)
- GHRH (growth hormone releasing hormone)
- GRHPR (glyoxylate and hydroxypyruvate reductase)
- GRK3 (G protein-coupled receptor kinase 3)
- GSK3A (glycogen synthase kinase 3 alpha)
- H2AX (H2A.X variant histone)
- HELLS (helicase, lymphoid specific)
- HES1 (hes family bHLH transcription factor 1)
- HIF1A (hypoxia inducible factor 1 subunit alpha)
- HTRA2 (HtrA serine peptidase 2)
- HTT (huntingtin)
- IKBKB (inhibitor of nuclear factor kappa B kinase subunit beta)
- JUND (JunD proto-oncogene, AP-1 transcription factor subunit)
- KCNA3 (potassium voltage-gated channel subfamily A member 3)
- KL (klotho)
- LGR5 (leucine rich repeat containing G protein-coupled receptor 5)
- MAP2K4 (mitogen-activated protein kinase kinase 4)
- MAST4 (microtubule associated serine/threonine kinase family member 4)
- MIF (macrophage migration inhibitory factor)
- MSRA (methionine sulfoxide reductase A)
- NCOR2 (nuclear receptor corepressor 2)
- NFKBIA (NFKB inhibitor alpha)
- NLRP2 (NLR family pyrin domain containing 2)
- NLRP7 (NLR family pyrin domain containing 7)
- NUDT1 (nudix hydrolase 1)
- PARP1 (poly(ADP-ribose) polymerase 1)
- PLAU (plasminogen activator, urokinase)
- POLG (DNA polymerase gamma, catalytic subunit)
- POU1F1 (POU class 1 homeobox 1)
- PROP1 (PROP paired-like homeobox 1)
- PTEN (phosphatase and tensin homolog)
- RAB37 (RAB37, member RAS oncogene family)
- RAE1 (ribonucleic acid export 1)
- RAP1GAP2 (RAP1 GTPase activating protein 2)
- RBBP6 (RB binding protein 6, ubiquitin ligase)
- RBMS3 (RNA binding motif single stranded interacting protein 3)
- RPA1 (replication protein A1)
- RPA2 (replication protein A2)
- RPA3 (replication protein A3)
- RSU1 (Ras suppressor protein 1)
- RUNX1 (RUNX family transcription factor 1)
- RUNX3 (RUNX family transcription factor 3)
- SHC1 (SHC adaptor protein 1)
- SIRT1 (sirtuin 1)
- SIRT6 (sirtuin 6)
- SIRT7 (sirtuin 7)
- SLC13A1 (solute carrier family 13 member 1)
- SOD2 (superoxide dismutase 2)
- STUB1 (STIP1 homology and U-box containing protein 1)
- TBC1D1 (TBC1 domain family member 1)
- TJP1 (tight junction protein 1)
- TOPORS (TOP1 binding arginine/serine rich protein, E3 ubiquitin ligase)
- TP53 (tumor protein p53)
- TP63 (tumor protein p63)
- TPP2 (tripeptidyl peptidase 2)
- TRPV1 (transient receptor potential cation channel subfamily V member 1)
- UBC (ubiquitin C)
- VCP (valosin containing protein)
- WDR48 (WD repeat domain 48)
- WRN (WRN RecQ like helicase)
- XPA (XPA, DNA damage recognition and repair factor)
- XRCC5 (X-ray repair cross complementing 5)
- XRCC6 (X-ray repair cross complementing 6)

Study: PMC5662568
